trim68
Homo sapiens, Harmonizome dataset GeneRIF Biological Term Annotations

tripartite motif containing 68. This gene encodes a member of the tripartite motif-containing protein family, whose members are characterized by a "really interesting new gene" (RING) finger domain, a zinc-binding B-box motif, and a coiled-coil region. Members of this family function as E3 ubiquitin ligases and are involved in a broad range of biological processes. This gene regulates the activation of nuclear receptors, such as androgen receptor, and has been implicated in development of prostate cancer cells, where its expression increases in response to a downregulation of microRNAs. In addition, this gene participates in viral defense regulation as a negative regulator of interferon-beta. Alternative splicing results in multiple transcript variants. [provided by RefSeq, Jan 2015] (NCBI Entrez Gene Database, 55128)

Set type: biological term
Association: gene-biological term associations from literature-supported statements describing functions of genes
Measurement: association by literature curation

Genes (4):
- AR (androgen receptor)
- IFNB1 (interferon beta 1)
- TFG (trafficking from ER to golgi regulator)
- TRIM68 (tripartite motif containing 68)
